Hepatitis B virus Large envelope protein messenger RNA (HBV S mRNA)
Therapeutic Target Database, clinical trial target

Gene: HBV S mRNA
Synonyms: L glycoprotein; L-HBsAg; LHB; Large S protein; Large surface protein; Major surface antigen; L glycoprotein; L-HBsAg; LHB; Large S protein; Large surface protein; Major surface antigen
Class: mRNA target
Function: The large envelope protein exists in two topological conformations, one which is termed 'external' or Le-HBsAg and the other 'internal' or Li-HBsAg. In its external conformation the protein attaches the virus to cell receptors and thereby initiating infection. This interaction determines the species specificity and liver tropism. This attachment induces virion internalization predominantly through caveolin-mediated endocytosis. The large envelope protein also assures fusion between virion membrane and endosomal membrane. In its internal conformation the protein plays a role in virion morphogenesis and mediates the contact with the nucleocapsid like a matrix protein.

Drugs by highest clinical status
Phase 2: GSK3228836; GSK3389404
Phase 1: RG6346
